Methanosalsum zhilinae DSM 4017: curated Gene Ontology annotations
Source: UniProt-GOA
Evidence codes: EXP inferred from experiment

homoserine O-acetyltransferase activity (molecular function, GO:0004414)
- metXA (Homoserine O-acetyltransferase): enables, EXP PMID:28581482
